# HESX1 (HESX homeobox 1)

Organism: Homo sapiens
Source: ChEA3 tissue library, ovary
Content: genes co-expressed with the factor in samples of this tissue

Co-expressed genes (300):
FCF1P2, HNRNPA1, AGK, CTD-2124B8.2, EXOSC9, PFN4, RPA1, RP4-657E11.10, AC006449.1, AC006449.2, NAE1, MT-CO1, KHDRBS1, EIF3EP1, WDR53, CTD-2010I16.1, HNRNPC, IMMT, UTP4, ARL8B, CCT8, NPM1, RP11-562I5.2, RP11-408P14.1, HCG4P3,
EIF3J, RP11-392E22.9, PTP4A2P1, RP13-685P2.7, AP000580.1, DUXAP8, DENR, NCBP2, DNAJC8, NIP7, RAD18, CHPT1, MCTS2, C4orf46, ZWINT, RP11-507K13.6, RP11-56M3.1, DDX5, DDX1, CENPH, C9orf40, TAF9, TIGD6, LTV1, XRCC6,
YWHAE, RP11-187C18.3, MSH5-SAPCD1, FAM89A, METTL4, FUBP3, LBR, USP14, SHLD3, PIERCE2, MKRN2, COPS3, CTA-253N17.1, SKA2, ENOPH1, ABITRAM, SLC25A3, CCDC43, RP11-15K19.2, CDC6, HNRNPDL, SLBP, SRP68, HNRNPA1P16, DCUN1D5,
RBM3, IGLV5-52, ORMDL1, PCNA, NUDT21, NUSAP1, MAPRE1, NANP, PPP2CA, SMIM45, DPM1, STMN1, BTF3, SF3B6, GMNN, RP11-540B6.3, IPO7, RP11-168A11.4, PSME3, UBE2T, CS, TYMS, GLMN, DHFR, MRPS31P4,
ARL2BP, MTERF2, GNPNAT1, EEF1E1P1, RAVER2, RP11-241F15.10, MGME1, SSRP1, ERH, EIF2S1, PSMA1, NAP1L1, PRPS1, RP11-521C10.1, MRFAP1, CDC34, UBE2FP3, PDE6D, RP11-326C3.16, RHEB, HNRNPA2B1, CDK1, CHAC2, DHX33, FANCI,
CNTF, PPIA, FAM27B, FARSB, HSF2, TMEM69, FH, AC069282.6, SSB, NCAPG2, KPNA2, MICE, DBF4, RP11-111F5.2, LIAT1, TBCE, COIL, STRAP, HNRNPAB, MT-ND4, ATP1B3, SMARCD1, CDC7, RFC4, NEMP1,
DDX42, INTS14, RAN, YBEY, RP11-390G14.1, DUT, MT-CO2, CCNH, AC004381.6, CDK2, VDAC3, CYCSP10, RP11-561B11.2, TSR1, RP11-445O16.2, RP11-420L9.2, RP11-359H3.1, YARS1, FABP5P7, TMEM117, CDCA7, TMSB15A, CHRAC1, UBE2K, SLC35G1,
RSL24D1P6, TMEM177, RP11-686D22.3, VDAC2, PSMC3IP, HPRT1, PBK, RPL23P2, CRTAP, NOL11, ANKRD40, EEF1A1, ELOCP19, RP11-258C19.4, CYB5D1, NOP58, PRMT9, DIMT1, SAE1, C5orf34, HSPD1, MAT2A, SPATA9, SRSF3, AAGAB,
RAB11A, CTPS1, POLR1E, GTF2IP23, PRC1, PCNPP1, MIS12, UBE2G1, NUP37, CNBP, NUP54, ELOVL4, KDM4D, GTF3C4, TAF5, FKBPL, DEPDC7, RP11-27I1.4, CCT7, NIPA2, TMED6, H2AZ1, PGRMC2, RFC5, CETN4P,
ZBED10P, PAIP2, BAG2, SMIM13, PSMA4, GLOD4, RP11-90H3.1, ORC3, UTP18, ULBP1, ZNF222, METTL23, TRAIP, ACSL3, CCNB1, CDC25C, PRPS1P2, PIMREG, DUTP6, NAA50, RP11-529F4.1, SRSF1, GLO1, RP3-468K18.6, PXT1,
DNAJC25, METAP1D, CNIH1, METAP1, TMEM70, TUBG1, EID1, MRPS27, KNSTRN, SLC16A1, UGT1A13P, DLGAP5, GLT8D1, CTC-455F18.3, HADHA, TARDBP, POLR2C, PAICS, RP4-792G4.3, ELOCP2, BNIP3P11, PIP5K1A, ECD, METAP2, PTGES3,
FBXO36P1, CTC-493P15.2, CSNK2A1, DNAJC25-GNG10, MOCS2, UBE2A, RP11-114F3.5, SNW1, HNRNPF, MRPS9, MANSC4, SCML2, EIF3LP3, PARP1, TMPOP2, RPL6, ADORA2B, SNRPC, NCAPGP2, RP4-800M22.1, NUDT5, POGLUT3, FKBP1A, THAP10, TMA16
